GO term: voltage-gated potassium channel activity
Species: Saccharomyces cerevisiae S288C
Database: Gene Ontology annotations
Description: Enables the transmembrane transfer of a potassium ion by a voltage-gated channel. A voltage-gated channel is a channel whose open state is dependent on the voltage across the membrane in which it is embedded.
Identifier: GO:0005249
Synonyms: voltage gated potassium channel activity; voltage-dependent potassium channel activity; voltage-gated potassium ion channel activity; voltage-sensitive potassium channel
Parent terms: is a potassium channel activity; is a voltage-gated monoatomic cation channel activity
Child terms with annotated genes: outward rectifier potassium channel activity (1)
Aspect: molecular function
Evidence codes: IMP mutant phenotype

Genes annotated directly (1):
- TOK1 (Tok1p): enables, IMP PMID:16133265
